# ESRRG (estrogen related receptor gamma)

Organism: Homo sapiens
Source: RegNetwork

Targets (14):
- PROX1 (prospero homeobox 1)
- NRIP1 (nuclear receptor interacting protein 1)
- ESRRA (estrogen related receptor alpha)
- DAXX (death domain associated protein)
- PPARGC1A (PPARG coactivator 1 alpha)
- NR0B2 (nuclear receptor subfamily 0 group B member 2)
- ARHGEF15 (Rho guanine nucleotide exchange factor 15)
- CALM1 (calmodulin 1)
- NCOA1 (nuclear receptor coactivator 1)
- NR0B1 (nuclear receptor subfamily 0 group B member 1)
- PNRC1 (proline rich nuclear receptor coactivator 1)
- DUT (deoxyuridine triphosphatase)
- PPARGC1B (PPARG coactivator 1 beta)
- PNRC2 (proline rich nuclear receptor coactivator 2)
